Organism: Homo sapiens
Source: Gene Ontology annotations
Aspect: biological process
Evidence codes: IDA direct assay; ISS sequence or structural similarity

Genes annotated directly (1):
- DDI2 (DDI proteasomal shuttling factor 2): acts upstream of, IDA (has input uridine; has input guanosine; occurs in hepatocyte) PMID:22492015; ISS (has target start location external side of plasma membrane; has end location cytoplasmic side of plasma membrane; has input cytidine; occurs in intestine; has target start location external side of plasma membrane)

GO term: negative regulation of nucleoside transport
Any process that stops, prevents, or reduces the frequency, rate or extent of the directed movement of a nucleoside into, out of or within a cell, or between cells, by means of some agent such as a transporter or pore.
Identifier: GO:0032243
Synonyms: down regulation of nucleoside transport; down-regulation of nucleoside transport; downregulation of nucleoside transport
Parent terms: is a negative regulation of nucleobase-containing compound transport; is a regulation of nucleoside transport
Regulates: negatively regulates nucleoside transport
